WP35 G Protein Signaling Pathways
Homo sapiens, miEAA, miRWalk Pathways mature

microRNAs (115):
- hsa-let-7a-5p
- hsa-let-7b-5p
- hsa-let-7c-5p
- hsa-let-7d-5p
- hsa-let-7e-5p
- hsa-let-7g-5p
- hsa-miR-1-3p
- hsa-miR-100-5p
- hsa-miR-101-3p
- hsa-miR-103a-3p
- hsa-miR-106a-5p
- hsa-miR-106b-5p
- hsa-miR-10a-5p
- hsa-miR-122-5p
- hsa-miR-124-3p
- hsa-miR-125b-5p
- hsa-miR-126-3p
- hsa-miR-1260b
- hsa-miR-128-3p
- hsa-miR-1296-5p
- hsa-miR-1301-3p
- hsa-miR-130b-3p
- hsa-miR-133a-3p
- hsa-miR-142-3p
- hsa-miR-143-3p
- hsa-miR-145-5p
- hsa-miR-146b-5p
- hsa-miR-148a-3p
- hsa-miR-148b-3p
- hsa-miR-149-5p
- hsa-miR-155-5p
- hsa-miR-16-5p
- hsa-miR-17-3p
- hsa-miR-17-5p
- hsa-miR-181a-5p
- hsa-miR-181c-5p
- hsa-miR-181d-5p
- hsa-miR-182-5p
- hsa-miR-183-5p
- hsa-miR-185-5p
- hsa-miR-186-5p
- hsa-miR-18a-3p
- hsa-miR-18a-5p
- hsa-miR-192-5p
- hsa-miR-193b-3p
- hsa-miR-196b-5p
- hsa-miR-197-3p
- hsa-miR-19b-3p
- hsa-miR-200c-3p
- hsa-miR-204-5p
- hsa-miR-205-5p
- hsa-miR-20a-5p
- hsa-miR-21-5p
- hsa-miR-215-5p
- hsa-miR-217-5p
- hsa-miR-218-5p
- hsa-miR-22-3p
- hsa-miR-221-3p
- hsa-miR-23a-3p
- hsa-miR-23b-3p
- hsa-miR-24-2-5p
- hsa-miR-24-3p
- hsa-miR-25-3p
- hsa-miR-26a-5p
- hsa-miR-26b-5p
- hsa-miR-27a-3p
- hsa-miR-30a-5p
- hsa-miR-30b-5p
- hsa-miR-30d-5p
- hsa-miR-30e-5p
- hsa-mir-31
- hsa-miR-31-3p
- hsa-miR-31-5p
- hsa-miR-32-5p
- hsa-miR-320a-3p
- hsa-miR-320b
- hsa-miR-320c
- hsa-miR-324-3p
- hsa-miR-324-5p
- hsa-miR-331-3p
- hsa-miR-335-5p
- hsa-miR-339-5p
- hsa-miR-33a-5p
- hsa-miR-33b-5p
- hsa-miR-340-5p
- hsa-miR-342-3p
- hsa-miR-34a-5p
- hsa-miR-365a-3p
- hsa-miR-375-3p
- hsa-miR-423-3p
- hsa-miR-423-5p
- hsa-miR-424-5p
- hsa-miR-425-5p
- hsa-miR-484
- hsa-miR-505-3p
- hsa-miR-505-5p
- hsa-miR-548b-3p
- hsa-miR-589-3p
- hsa-miR-590-3p
- hsa-miR-615-3p
- hsa-miR-622
- hsa-miR-7-5p
- hsa-miR-744-5p
- hsa-miR-769-3p
- hsa-miR-769-5p
- hsa-miR-877-3p
- hsa-miR-877-5p
- hsa-miR-9-5p
- hsa-miR-92a-3p
- hsa-miR-92b-3p
- hsa-miR-93-5p
- hsa-miR-935
- hsa-miR-96-5p
- hsa-miR-98-5p
- hsa-miR-99a-5p
